# postsynaptic membrane assembly (GO:0097104)

Organism: Mus musculus
Source: miEAA, GO Annotations indirect mature

microRNAs (26):
mmu-miR-882, mmu-miR-495-3p, mmu-miR-1192, mmu-miR-758-3p, mmu-miR-1195, mmu-miR-7b-5p, mmu-miR-149-5p, mmu-miR-129-5p, mmu-miR-136-5p, mmu-miR-3473a, mmu-miR-713, mmu-miR-204-5p, mmu-miR-324-3p, mmu-miR-546, mmu-miR-340-5p, mmu-miR-592-5p, mmu-miR-30e-5p, mmu-miR-3065-5p, mmu-miR-466l-3p, mmu-miR-26a-5p, mmu-miR-297c-5p, mmu-miR-669n, mmu-miR-3089-5p, mmu-miR-297b-5p, mmu-miR-297a-5p,
mmu-miR-185-5p
